Organism: Rattus norvegicus
Source: miEAA, miRWalk GO mature

microRNAs (1):
rno-miR-34a-5p

microRNA set: GO0001047 core promoter binding
